Disease: autosomal dominant congenital deafness with onychodystrophy
Species: Xenopus tropicalis
Database: Alliance of Genome Resources disease annotations
Description: A syndrome that is characterized by autosomal dominant inheritance of congenital deafness and onychodystrophy and that has material basis in heterozygous mutation in the ATP6V1B2 gene on chromosome 8p21.
Identifier: DOID:0080720
Synonyms: AUTOSOMAL DOMINANT DEAFNESS - ONYCHODYSTROPHY SYNDROME; congenital deafness, and onychodystrophy, autosomal dominant; DDOD; DDOD syndrome
Parent terms: is a autosomal dominant disease; is a physical disorder; is a syndrome; is a Malformed Nails; is a Deafness; is a Tooth Abnormalities
Evidence codes: IEA electronic annotation

Associated genes (1):
- atp6v1b2 (ATPase, H+ transporting, lysosomal 56/58kDa, V1 subunit B2): implicated via orthology, IEA based on ATP6V1B2 (Hsa), Atp6v1b2 (Mmu)
